GO term: vesicle budding from membrane
Species: Dictyostelium discoideum
Database: Gene Ontology annotations
Description: The evagination of a membrane, resulting in formation of a vesicle.
Identifier: GO:0006900
Synonyms: membrane evagination; vesicle biosynthesis; vesicle formation
Parent terms: is a vesicle organization; is a membrane organization; part of vesicle-mediated transport
Child terms with annotated genes: vesicle coat assembly (2); COPI-coated vesicle budding (2); Golgi vesicle budding (2); COPII-coated vesicle budding (8)
Aspect: biological process
Evidence codes: IBA biological aspect of ancestor

Genes annotated directly: involved in, IBA (4):
clmA, vps20, vps32, vps60

Further genes annotated to more specific terms (10):
DDB_G0271044, DDB_G0281627, DDB_G0282209, DDB_G0292148, DDB_G0292396, sec13, sec23, sec24, sec24l, sec31
